autosomal recessive nonsyndromic deafness 107
Drosophila melanogaster, Alliance of Genome Resources disease annotations

An autosomal recessive nonsyndromic deafness that has material basis in compound heterozygous mutation in the WBP2 gene on chromosome 17q25.

Identifier: DOID:0080262
Synonyms: autosomal recessive deafness 107; DFNB107; HEARING LOSS, AUTOSOMAL RECESSIVE 107; WBP2-RELATED CONDITION
Parent terms: is a autosomal recessive nonsyndromic deafness
Evidence codes: IEA electronic annotation

Associated genes (1):
- Wbp2 (WW domain binding protein 2): implicated via orthology, IEA based on WBP2 (Hsa)
